Organism: Arabidopsis thaliana
Source: Gene Ontology annotations
Aspect: biological process
Evidence codes: IBA biological aspect of ancestor; IDA direct assay; IGI genetic interaction; IMP mutant phenotype; TAS traceable author statement

Genes annotated directly (11):
- AMI1 (amidase 1): acts upstream of or within, IDA PMID:12620340 | involved in, IBA
- CYP79B2 (cytochrome P450, family 79, subfamily B, polypeptide 2): acts upstream of or within, IMP PMID:15772288
- CYP79B3 (cytochrome P450, family 79, subfamily B, polypeptide 3): acts upstream of or within, IMP PMID:15772288
- CYP83B1 (cytochrome P450, family 83, subfamily B, polypeptide 1): acts upstream of or within, IMP PMID:11114200
- NIT1 (nitrilase 1): acts upstream of or within, TAS PMID:9763705
- NIT2 (nitrilase 2): acts upstream of or within, TAS PMID:9763705
- SUR1 (Tyrosine transaminase family protein): acts upstream of or within, IMP PMID:8589625
- TAA1 (uncharacterized protein): acts upstream of or within, IMP PMID:18394996
- TAR2 (tryptophan aminotransferase related 2): acts upstream of or within, IGI with TAA1 PMID:18394997
- TSB1 (tryptophan synthase beta-subunit 1): acts upstream of or within, TAS PMID:8234297
- YUC7 (YUCCA 7): acts upstream of or within, IMP PMID:22109847

GO term: indoleacetic acid biosynthetic process
The chemical reactions and pathways resulting in the formation of indole-3-acetic acid, a compound which functions as a growth regulator in plants.
Identifier: GO:0009684
Synonyms: IAA biosynthetic process; indole acetic acid biosynthesis; indole acetic acid biosynthetic process; indole-3-acetate biosynthesis; indole-3-acetate biosynthetic process; indole-acetic acid biosynthesis
Parent terms: is a auxin biosynthetic process; is a indole-containing compound biosynthetic process; is a monocarboxylic acid biosynthetic process
